Organism: Homo sapiens
Source: Enrichr library Rummagene signatures
Set type: gene sets mined from supplementary tables of open-access papers
Resource: https://rummagene.com/

Labelled up (37):
PDPK1 NPAS2 PDPK2P MED15 MED12 RXRB MAPK3 MED7 FADS1 SREBF2 NRF1 CD36 MED10 MED27 PLIN2 NCOR2 MED22 SMARCD3 NCOA6 AHRR PPARG TXNRD1 SIN3B NFYA CYP4A22
MED24 CYP7A1 TNFRSF21 TIAM2 MED20 ACSL1 GPS2 SHC1 CYP4A11 ME1 TGS1 MED25

Gene set: PMC7881464-12876 2021 Article 1638.nxml--Up-regulated Gene Set
Study: PMC7881464
